Disease: Meckel syndrome 11
Species: Homo sapiens
Database: Rat Genome Database disease ontology annotations
Description: A Meckel syndrome that has material basis in homozygous mutation in the TMEM231 gene on chromosome 16q23.
Identifier: DOID:0061296
Synonyms: Meckel Syndrome, Type 11; MKS11
Parent terms: is a autosomal recessive disease; is a Meckel syndrome
Evidence codes: IAGP association of genotype and phenotype

Genes annotated directly (1):
- TMEM231 (transmembrane protein 231): IAGP from ClinVar; IAGP from OMIM; IAGP from ClinVar PMID:16199547; 5 more
